Organism: Mus musculus
Source: Rat Genome Database disease ontology annotations
Evidence codes: IMP mutant phenotype; ISO sequence orthology

Genes annotated directly (9):
- Aldh2 (aldehyde dehydrogenase 2, mitochondrial): ISO from CTD PMID:16758956
- Bdkrb2 (bradykinin receptor, beta 2): ISO from CTD PMID:30685357
- Foxp3 (forkhead box P3): ISO from CTD PMID:29477354
- H2-DMa (histocompatibility 2, class II, locus DMa): ISO from CTD PMID:16737583
- Il10 (interleukin 10): ISO from CTD PMID:29477354
- Il13 (interleukin 13): IMP PMID:19254288
- Kng1 (kininogen 1): ISO from CTD PMID:30685357
- Nat1 (N-acetyl transferase 1): ISO from CTD PMID:19834256 | susceptibility, ISO PMID:19834256
- Nat2 (N-acetyltransferase 2 (arylamine N-acetyltransferase)): ISO from CTD PMID:19834256 | susceptibility, ISO PMID:19834256

Disease: occupational dermatitis
A recurrent contact dermatitis caused by substances found in the work place.
Identifier: DOID:4404
Synonyms: industrial dermatoses; industrial dermatosis; occupational allergic contact dermatitis; occupational eczema
Parent terms: is a contact dermatitis; is a Occupational Diseases
